JUN (Jun proto-oncogene, AP-1 transcription factor subunit) (part 6 of 11)
Homo sapiens, GTRD 20.06

Method: at least one ChIP-seq meta-cluster of the factor in the promoter, -1000 to +100 bp from the transcription start site

Bound genes, continued:
THBS2, MAP3K8, ZNF519, ENSG00000251171, ZBTB49, SCAANT1, ENSG00000280422, PNPLA8, RASSF8, RNA5SP363, VWA8, NLRC5, SNORD2, USE1, ENSG00000267591, AC005180.2, LOXL3, ENSG00000254829, MDS2, AC097724.1, H2AC6, ADAMTS14, AC007349.4, NAT14, AL049780.1,
PIMREG, LINC00494, ENSG00000257043, MRPL44, SNORA81, HES5, AC008601.1, SNORD1C, AC092634.4, ZC2HC1C, KRTAP2-1, ENSG00000204872, PINX1, MIR620, LINC02040, AL353732.1, TMEM119, ENSG00000283316, SETD5, LINC01444, AMZ1, ENSG00000251604, ENSG00000228261, STAP2, CIROZ,
ENSG00000279881, ENSG00000224207, AMZ2P2, SNORA13, KCNS1, RNF34, TENT5B, TANK, TCP11L2, POM121C, PDCD11, VASP, ZBTB21, FANCI, ENSG00000222024, AC009065.7, RN7SL369P, ENSG00000279879, RNF32-AS1, ZNF678, UBE2Q2P6, ENSG00000251999, MYH14, CBLL1, DCAF16,
SRSF8, IFT88, SLC60A1, TRCR1, TRAJ29, ENSG00000232807, TINAGL1, HOXC9, SCUBE2, ACTG2, CTDP1, SSRP1, ENSG00000234685, C5AR2, PRRG2, TUBB8P1, LINC02722, HSPB6, RNU6-394P, HSF1, TLCD1, AL133467.2, NMRAL2P, FAM20C, HIKESHI,
AC012313.9, LINC00536, MPI, INSR, ATG14, SLC7A2, OR13D2P, CCDC71, LMTK3, SULT1C4, CDC42EP1, PRSS3, PSMA2, ZNF280B, ENSG00000243993, RNF113A, ENSG00000236347, LINC01819, PTPRG-AS1, AL109811.4, MIR3609, COA5, CASS4, SLC44A3-AS1, FARP1-AS1,
HCAR3, AC067930.1, ENSG00000231188, SFXN1, MIR1226, SCARB1, ENSG00000270248, ENSG00000217268, CYP51A1, NUAK1, CHST12, EPPIN, RNU6-237P, LAMB3, ENSG00000226314, SMOC1, RBL1, FHIP2A, ENSG00000257389, ENSG00000226390, NDFIP1, LOC124902101, MRPS31P1, ENSG00000254163, RNU6-492P,
AL121578.3, DMAC2L, ISYNA1, SYT3, MIR1299, ENSG00000244753, MRPL41, ZNF74, LNC-RHL1, ENSG00000253079, NHLH2, MIR106B, AL445307.1, PAN2, AC068385.1, PDZD9, RAB5B, MDM4, LPAL2, CACNA1A, RRN3, A3GALT2, HIST2H2AA3, SLC25A37, ENSG00000237279,
CSTB, MIR3934, MED16, ENSG00000233108, ENSG00000249934, MTMR14, MARK2P19, LINC01623, LOC124900490, POF1B, ARHGAP10, CHD9, FPGT, TRIM65, TASOR, SNX29, ENSG00000252238, PIERCE1, ENSG00000251196, ENSG00000275084, MIR4492, AC027644.3, FAM25A, AL162231.2, DIMT1,
SLC26A5, RN7SL764P, PCDHB2, DHRS7B, NDFIP2-AS1, GHR, B4GALT2, MIR618, TMEM70, MRPL23, IQGAP1, ZNF800, TTC21A, RWDD4, AC008736.2, ABCA9, RNU1-73P, ENSG00000233858, SACK1D, EPN2-AS1, VPS51, GIMAP5, EGLN1, TOMM22P6, CTDSP2,
ARC, SLC49A4, ENSG00000257512, LINC01152, SMURF2, EMILIN2, POLD1, ENSG00000237173, DPYD, ENSG00000254786, TBC1D22A, MICAL3, CNIH3-AS2, TRMT61A, AL353771.1, RPL7AP12, AK6, RPL7L1, C2orf76, AL157413.1, AC010973.2, METTL5, AC078776.1, IGF2BP2, SEMA3D,
HISLA, ZFHX4, ITGA2, SIPA1L2, COMMD6, PITX3, ENSG00000277732, SLC25A5-AS1, RNU1-84P, LOC102723690, ARPP19, CDK2AP2, ENSG00000254333, ZBTB8A, ARAP3, ENSG00000237606, NUDT3, MIR2681, RNU6-277P, LOC101928188, PLD3, RN7SL806P, PPM1F, PCGF1, ENSG00000254607,
AMFR, LOC729532, CCM2, MIR548AL, RALGAPA1P1, ENSG00000235636, ENSG00000281039, TMEM132A, TSEN15, CNDP2, LOC107984643, CHRNB1, LRCH4, AC012065.1, AL355112.1, BFSP2-AS1, EDC3, LSMEM1, RPS20P20, MIR648, AP4B1, AC008738.1, ENSG00000280283, AC010223.1, RNU6-525P,
TSPAN13, SLC22A5, SETD9, RGS19, RNU6-268P, MEDAG, NME2, ETV5, GRIN2A, MRPL42, LINC02734, AP000233.2, SLC66A2, MED28-DT, LYSMD3, TTR, GUCD1, RNVU1-26, MTHFD1L, RPS26P4, LCMT1-AS1, ABAT, KLHL13, SLC12A6, FKBP1C,
TSPAN6, ATG16L2, BISPR, ENSG00000267184, BTBD10, P2RY1, AC091212.1, AQP3, GLI1, CSAG1, ICE2, AC145285.6, ENSG00000258851, RNU6-1145P, UTY, RPL10P7, RNU6-481P, FBXW11, TCF7L2, PTGES3, HSPA1A, SNAI3-AS1, NAA30, ENSG00000250222, DMWD,
AL133499.1, AC010335.1, PPP1R12B, ENSG00000260565, ENSG00000279635, PRKCB, CEP85L, AL353651.1, NOTCH2NLA, AC010327.5, ENSG00000225513, PGAP2, ATP5F1D, FGFR1OP2, NAB1, GPR75-ASB3, RNMT, ENSG00000229228, PRR19, KCTD11, HOXC4, TNNI3, SLC16A7, DHRS7, PPP1R8,
SPRED2, AC093702.1, ENSG00000186493, POU2AF3, ANKRD2, GGA2, ENSG00000224080, AC011445.1, CZIB, RAB35, XIRP1, MCOLN2, MYBPC1, TRAJ61, SMG7, MUC22, AL132711.1, TRAPPC2B, ENSG00000255872, TSHZ2, FLYWCH1, YME1L1, AC010907.2, TENT5C, COL4A5,
NAT9, IGLV3-19, NANOS1, SP9, SYCN, AL513523.3, FGFBP3, ENSG00000267332, LOC101929488, TPGS2, TMPRSS13, ENSG00000249176, ENSG00000251187, NUTM2B-AS1, HRAT17, AURKB, NDST1, MFF-DT, ENSG00000267658, GABRE, AP003123.1, AC016773.1, NAXE, ENSG00000229015, CAVIN3,
AL031123.2, RNU6-863P, NEURL1-AS1, MIR4515, ZDHHC9, CGGBP1, ENSG00000269637, SENP1, RPL30P12, ENSG00000202512, FARS2-AS1, EGFR, LINC01234, LOC124904917, RNPEP, COX7B, ENSG00000254762, ZBTB33, MT-CO3, KRT86, SCAF11, AC073842.1, UBA5, MECR, SNORD114-22,
MRPL30, RNU6-728P, SNORA61, SNRNP35, KHDRBS3, AC026353.1, DOK3, TOMM70, CDC5L, CALCOCO2, LIMA1, KRT18P22, EIF4ENIF1, JHY, ITGA1, ENSG00000255968, AC125257.2, SLC7A4, EXD3, NQO2-AS1, ENSG00000265799, ATP5ME, ZNF7, AC079414.3, TRADD,
RPL19, ING2, MYADM, DOCK1, ATRN, HOXA10-AS, ENSG00000267333, SNORD10, NEK3, TXLNG, ENSG00000269110, SLC25A19, AC091544.2, HOXA4, PHF12, CCDC32, ETNK1, PDCD2P1, LINC02507, MIR6892, POLR3H, PCDHGB2, CELSR2, LINC00426, PCDHB14,
IGHD2-21, ENSG00000259059, F2, GRTP1, RPS6KC1, IL5RA, RPL23AP82, MMS19, TMEM167B, ENSG00000283224, RN7SL1, SNX32, SCNN1A, ENSG00000254699, ENSG00000223503, ENSG00000157021, FRAT2, AC004231.3, ENSG00000257830, AC073575.1, MIR106AHG, RNU6-559P, NYAP2, ENSG00000204060, APOBEC3H,
TDG, ENSG00000275011, SDAD1, ENSG00000279822, ZNF423, CD9, AKR1C1, ENSG00000244668, AL450468.1, RCC1L, RBBP6, ENSG00000224671, SERBP1, KCNMA1, ZFAND3, MIR148A, ENSG00000232787, COX5B, LINC02932, KRCC1, FAM169BP, RNA5SP307, POGLUT3, SCEL, AC006305.1,
TMEM40, SEPTIN7P1, GFM1, MIR193A, NANOS3, LOC100533708, LDHD, RMC1, RNU6-312P, LILRA4, IGLV1-47, ENSG00000235489, CTR9, AC113391.2, AL021878.2, RN7SL208P, TAF1, MIR4487, TRIM66, ENSG00000267594, ENSG00000223396, ENSG00000237679, ENSG00000253465, KLHL35, MIR8059,
AC092140.2, TPST2, ENSG00000213172, ZNF542P, HMCN1, SNORD97, CBX2, PRP4K, CCDC167, ENSG00000235785, SRSF7, LRR1, PPP2R5B, LINC01960, ENSG00000268758, ENSG00000233797, SLC39A13-AS1, IZUMO1R, ACER2, ZNF644, RNU6-1160P, NTPCR, KRABD2, POLR1B, DEGS1,
RTP3, RPSAP71, NCSTN, ENSG00000232879, AL390860.1, GAPDHP16, NREP, AC005304.1, RHOG, LOC100418723, VPS8, TLX1, AC005828.4, ENSG00000266955, GPX1, RERE, RPS3AP18, PPIAP46, WDR70P1, AL627171.1, EXT2, GPR75, SLC22A16, COG5, MIR142HG,
AL121820.2, ENSG00000253669, NAXD-AS1, TRIM32, ANKRD34A, MB21D2, EIF4EBP2, APMAP, ENSG00000184068, AC116025.2, G3BP1, SH3GL3, DUXAP10, QKI, C14orf93, ENSG00000280852, ENSG00000203497, AC027290.1, FN3KRP, ENSG00000214265, AL133410.1, ENSG00000224128, ENSG00000274269, AL606519.1, ZNF420,
SLC12A2, ENSG00000250519, REXO5, FCF1, AC012055.2, ENSG00000255207, TMTC3, TRIM11-AS1, FERMT3, WWOX, TLX2, ST6GALNAC1, MT-TL1, ENSG00000251513, GK5, IFNA6, PEAK3, ENSG00000248993, API5, CMTR1, AP001266.1, PQBP1, CCNB1, PFDN2, AC105219.2,
BEND6, ENSG00000283151, DYNLL1, H2BC21, APH1A, CRTC2, CTB-1I21.1, CR2, AC093904.4, CYP3A4, ENSG00000253582, DXO, RNU6ATAC39P, TTC7B, RUNX3, AL161729.1, TRIM64B, NAPB, ENSG00000260219, RNY4P17, ENSG00000259441, AL137078.2, CAPRIN2, ZNF624, AVPR1B-DT,
PSMC1P10, RNU6-287P, RPS20P29, ALDH1A3-AS1, CDC45, PBRM1, ENSG00000264311, MIR3122, ARL13A, ENSG00000281311, AC112907.1, TEFM, LOC124901990, RPS6KA6, ENSG00000230621, ENSG00000213650, SLC29A3, TENM1, ARHGAP29, VMA22, ENSG00000220370, MIR6757, FTCD, NMB, NUB1,
ENSG00000267166, CD48, MAMLD1, LINC02798, MMP14, ENSG00000244513, ENSG00000214826, COQ8A, RPS20, MICB, AC024267.6, ENSG00000230165, BTN2A3P, CNOT12, AC008406.3, INO80B-WBP1, RNA5SP152, C1QL3, ALOX5, PARP9, NEIL1, MAL, ENSG00000276528, COA6-AS1, TDRD10,
ARHGAP44, PLA2G4B, RNY4P37, SART1, RNF130, PEBP1, FAAH2, AC018904.2, AL121759.1, ENSG00000271474, MIPEP, AL132857.1, SH3BP5L, ENSG00000225813, DSEL, MISP, ENSG00000274922, BAP1, ADRA2C, ZFTA, ZNF571, FAM47E-STBD1, RAP2A, APOBEC3B-AS1, PIM2,
AC087392.5, ENSG00000279054, NAGK, ITIH1, COPZ1, CENPB, IFT52, IDE, ENSG00000280333, SNCG, CLDN16, SLC9A5, DENND5A, RB1-DT, ENSG00000230866, MEG3, IFT22, MIR5087, DDC-AS1, PIR, AC005544.2, RPS18P3, ENSG00000266304, RPSAP45, DCP2,
ENSG00000248275, CRKL, SETD4, MIR7702, AC138512.1, TENM3, GFM2, EIF4A1, CARD9, ENSG00000225165, BRD3OS, AL513320.1, TMED4, KDM6B, CHCHD2, PCNX1, ARHGAP12, GTF2F1, RASGRF1, PCTP, COX7A2, SCAMP3, ENSG00000256627, CDC37L1-DT, BX284668.6,
TICAM2, PHAX, SLC67A2, ENSG00000250341, NOXA1, ZXDB, RNU6-987P, PEX5, CDCA7, SLC17A1, ENSG00000272980, NUDT16-DT, AC002553.2, PPP2R1A, ENSG00000260576, FLCN, CTPS2, IDI2-AS1, NOP10, LOC102546299, SNORD53B, AC090572.3, SLC16A11, AL049651.2, PARP8,
MACF1, NEUROG2-AS1, MANEA, DGCR5-1, ILF2, CD58, ENSG00000232851, TUT7, PCDHGA12, EXTL1, AL358937.1, AC026458.2, MSH6, PPP6R3, ENSG00000261235, SUN2, TNPO1, MESTIT1, RPSAP52, MTCO1P53, CEBPB, LINC02875, PRODH2, ZFAND3-DT, ERICH1,
UTS2B, PINLYP, LINC01432, AC244517.11, ENSG00000283619, UBR1, GINS2, OR6M3P, POLR3A, ADAM8, FLG, ENSG00000256594, PRKAG2, BYSL, ZNF484, ENSG00000251535, AL137224.1, CPB1, ENSG00000236848, TCHH, TTC39C, ENSG00000279294, KIAA0319L, ENSG00000254286, CDON,
LINC01410, OBSCN, AL732292.2, PHLDA3, LPAR5, CYSTM1, MIR194-1, STMP1, CXCR2, KCNA2, AFG2A, TRIM22, PDPK1, AC068898.1, CR1L, PTGR2, AC096631.1, DNAH3, MT1M, RXRA, NELL1-AS1, VIM, ENSG00000276210, GCKR, CBX7,
DNAJC15, PRANCR, AC092687.2, ENSG00000263551, KIRREL2, SERPINB8, NFE2L2, GATM, AL591895.1, TMEM129, AL355075.4, TCF7L1, NUP50-DT, CAPN10, ENSG00000213108, CRNKL1, AP003501.1, ENSG00000267581, RNU6-45P, PGLYRP4, AC061975.7, SHPK, JUNB, MRPL15, SSH1,
SIAH1, ENSG00000253217, FGR, NCLN, GLTPD2, ENSG00000262995, RCOR2, ENSG00000180221, ENSG00000224063, ENSG00000224579, ATXN7L3B, AC090360.1, AC079949.2, CABLES2, HS6ST1, FAM9B, EPC1, PRR11, NRGN, RBP5, ENSG00000250900, LINC02615, LINC02016, ENSG00000235763, AC011442.1,
RAI14, EPM2A, RNASE3, AC096920.1, CPNE4, ENSG00000218180, NOSTRIN, ZNF826P, ENSG00000254352, AC015802.4, C5orf15, LCTL, DEK, ENSG00000249572, ENSG00000230372, DUS2, MTERF3, SNW1, NAGS, SNORA52, SACK1B, GNPDA2, SRF, AC105924.1, LCE1C,
SSNA1, DNAJC6, SDHAP2, MIR4273, SORD, PSTK, HEG1, ACAA2P1, FXYD7, TBC1D10B, PEAK1, SNORD114-28, LOC101927822, ELMOD1, LOC101928525, TMPO, ENSG00000256615, CHI3L1, SLFN12, CLUL1, SERPINB1, SLC16A13, TNPO2, CYC1, ENSG00000255182,
AC084117.1, PCDHAC1, ZNF385B, RNU6-2, CCDC85C, RAB27B, LOC105373440, KCNV1, TRUB1, DHX37, CCRL2, TNIP2, RNVU1-28, HORMAD1, SPEG, LOC105375747, DNAH17, AC064805.1, SEPTIN9, LOC644909, PPT2-EGFL8, CT69, PWWP3A, NETO2, ZNF599,
RC3H2, AC122136.1, FOXP2, AL021026.1, DYNC1LI1, ENSG00000233695, LOC153910, ARRDC1-AS1, LINC02757, ACIN1, MGST3, NCDN, DDX19A, AL121929.1, SCAND1, ENSG00000234618, CCNT2, CHD7, ICE2P2, DNAJC3, EME1, FADS1, TSPAN1, COL5A2, STRADA,
ENSG00000228430, HEATR1, HIC1, PTH, DMTF1-AS1, NMU, ENSG00000224412, ABLIM1, LNX1-AS2, BTF3L4, ALKAL1, RBMX, ZNF606, CRLF1, NCOA1, NINJ2, RUFY1, RPL21P92, PTP4A3, CRYGS, ATAD3A, TRAJ21, WDR97, CAMTA1, ADAMTS15,
RPS6KA2, PAXIP1, LRRC49, COMMD9, ENSG00000237669, AC008440.3, RPS10P13, LOC105378311, ACE, TSNARE1, PVRIG, ENSG00000175779, TMEM140, AC092068.2, KLF6, PPCS, TERT, LEMD3, SNORD127, UHRF2, SH3BP5, ENSG00000279340, ENSG00000273677, RNU1-7P, MIR338,
ENSG00000264589, NUP93-DT, CDK7, DNA2, ENSG00000279019, ENSG00000279452, AL136304.1, SERPINE2, TRIM31, ECHS1, ENSG00000248926, AC018690.1, LINC00678, DNER, ENSG00000238021, LOC105379230, PTN, ENSG00000215263, SLC9A3, UBTF, BSND, PRKAR1A, FAUP3, MAP7D3, MRPS25,
AL136982.3, C18orf54, PCDH15, C11orf96, CSRNP3, CAPN8, LOC392787, EDEM3, VPS39, LRRCC1, SRP72, ERCC6, ZNF292, CBLN3, ENSG00000261317, LOC124902453, PEDS1-UBE2V1, BRD9P1, TUBAP10, ZPBP2, IL18BP, WDR82, LINC01504, RNU6-760P, RHOBTB3,
AC145285.2, AC027763.2, SPARCL1, ENSG00000236307, GRM1, AC010634.1, ENSG00000228525, ENSG00000229585, ZNF184, SAGE1, MISP3, ENSG00000178882, TMEM14B, ENSG00000231747, UTP11, CITED2, ENSG00000204637, MPST, AC005306.1, EXTL3, TRIM28, CYP2C23P, ENSG00000227465, LINC02371, LOC124909401,
POU4F3, OGT, INSL6, CLEC3B, MIR3621, HLTF-AS1, ENTREP2, RPS6KA5, SEMA5B, LINC02882, OR5AC1, RN7SL26P, AC008250.2, LOC100506271, AC090559.2, AMN, TMCC1-DT, RIPOR2, TOB2, MIR5189, DBF4, ENSG00000235051, ENSG00000276073, AC006213.4, RUSC1-AS1,
CCDC27, PLCL1, ENSG00000255465, NAA60, MFSD12, AC105271.1, NUDCD2, DCXR-DT, SCD, S100A6, AC010536.2, SNX17, IL34, NDST2, CD300LG, UBC, AC134682.1, CCK, CHMP1B, GFOD3P, ODAPH, CTPS1, AC138932.5, LINC01972, PPARG,
AC022034.4, ENSG00000283422, CDC25B, UCKL1, CAAP1, DKK4, ENSG00000270670, SCN3B, LOC100128093, AC012485.1, SLC1A3, USP34, HCG11, WWP1, SND1, ENSG00000250129, LINC01780, ANKRD42, SCAT8, RNU6-451P, SHKBP1, RFESD, MAPK9, UHMK1, AGR2,
SLC7A5, ENSG00000272710, ENSG00000259943, ENSG00000278887, EDN3, AC137630.4, TRMT2A, CDH16, FMO5, SERTAD4, LOC102723834, NAA15, LOC124900227, G2E3, CH25H, AL161756.1, NFE2, ENSG00000260905, CD276, ENSG00000141858, KANSL1, ENSG00000270872, CRIP1P1, ENSG00000260877, TEN1-CDK3,
DRC7, ENSG00000264066, ENSG00000251038, ENSG00000225938, AC091493.1, FZD1, ENSG00000250118, USP54, AL139288.1, SULT1B1, TAF15, DNAJC14, ENSG00000216475, CLK4, OLIG3, LINC02461, LINC02449, MIR759, ENSG00000178596, CKS2, ENSG00000280140, ENSG00000227910, AC093010.2, SLC71A1, TRIM61,
ENSG00000223928, COX6CP7, NOCT, CACNG4, ENSG00000265758, PIAS2, TMEM14C, SPATA1, ENSG00000278778, AC105020.6, WRN, VCAN, AC243829.1, ENSG00000198454, ENSG00000279198, FZR1, TROAP, ERCC5, ATN1, EXOSC9, MED12, ATXN1L, ENSG00000267775, MIR1260B, AC079174.1,
MPHOSPH10, LIN28B, ENSG00000224277, AL499627.1, ENSG00000259579, NR4A3, ITPKB-IT1, ENSG00000260317, SLC35F2, RCN2, LINC00454, SLC6A17, LOC124906148, NAB2, NOL7, PCDHA5, RASD1, LINC02583, LOC105371062, ARL9, WDPCP, BNIP3P10, MAB21L4, RNU5B-1, DBT,
CMTM4, SLC9A4, ENSG00000235663, MIR548AJ1, CACNA1F, ENSG00000283485, ZNF101, SH3BGRL2, UFSP1, IGHV7-34-1, HES6, MOSPD1, ENSG00000249721, MIR503, PPT1, PC, PSD4, AC138207.1, LCNL1, AC108058.1, LINC01922, MIR6762, LINC00339, LOC124904152, PRR5L,
DIXDC1, TNFSF12-TNFSF13, AP001189.4, MAP9, GOLT1B, PRPF38A, AL008718.2, ENSG00000266036, TRPC2, AL162713.1, KIZ-AS1, DNAJC3-DT, NANOG, KIF23, ENSG00000238266, FAM133EP, ABHD4, CSNK1A1, TMEM164, AC007292.2, MATCAP1, SNORD38A, RN7SL832P, ENSG00000251396, SLC10A3,
ENSG00000264138, FIGN, AP002856.2, GJC2, AP001172.2, SNORD114-16, ETAA1, GGA3, RNA5SP143, TCEAL7, ENSG00000279296, RNA5SP528, LRRN4CL, TIGD1, TBCA, PER2, TAF13, SRCAP, C3orf36, SLC13A5, TXNDC9, ARL4A, ADAMTSL4, SERPINB6, ANKRD7,
SMIM3, NTNG2, ADCK2, ANKRD39, FBXL13, DACT1, ENSG00000225864, RPS27A, C1D, SAG, PHF2, GADD45GIP1, HHATL-AS1, ENSG00000245112, TRAPPC8, TRIM63, PEX5L-AS2, HLA-DRA, ENSG00000230668, ECT2, ENSG00000235790, ENSG00000236677, LINC01703, HILPDA-AS1, SLC35B1,
SLC66A1LP, FBXO38, DDAH2, CCDC91, ENSG00000255513, LINC02112, GBP4, RBM11, DPY30, IL18, ENSG00000226074, LOC105372126, MIR548M, RAB7B, GPR153, SPCS3, NATD1, FGF5, TRAJ27, RASSF2, AP003064.2, LOC100420066, MTG2, LONRF3, TNS2-AS1,
AC009148.1, SHOC1, AP000911.1, AREL1, STPG4, YWHAQ, LINC00609, TMED8, AC091962.1, ENSG00000254449, TOB1-AS1, WDR12, EXT1, SERPINH1, NCF4, ESS2, MAP3K6, HNRNPD, SQOR, BCO2, SKIL, AL034550.1, BLK, NDUFA11, IDO1,
AC007193.1, LCN8, PPP5D1P, RDH5, TRBV11-2, ENSG00000225292, LRRC51, ENSG00000229204, AIF1, ENSG00000159239, SLC25A42, NME9, ENSG00000215448, RNU6-22P, AC010198.1, ZNF346, ENSG00000229559, YJU2, LOC124900443, PECR, AL449423.1, CLTCL1, AC016542.1, ENSG00000251461, ENSG00000228709,
ATG4D, BTBD16, ANKRD13D, OR56B3P, TBC1D32, CRIPTO, ENSG00000229407, ENSG00000248461, GIGYF1, AL135818.2, NLRX1, RBBP8NL, PRRC1, LINC00837, ENSG00000279243, CENPW, ENSG00000280435, RNPS1, ABRACL, ANXA11, ERLEC1, LOXL4, RNU7-195P, HTT, AC015967.1,
ATP5MF, POLD4, GALNT6, WDR91, LOC105371430, GNG13, ST8SIA5, PXMP2, BPTF, ENSG00000279567, MIR3667HG, ENSG00000257048, SNED1, ENSG00000261588, ACTG1P14, KAT7P1, STMN3, FANCE, ENSG00000250654, ATP11C, ENSG00000204403, TTLL6, DEUP1, PSMD6, AC074032.1,
ZNFX1, ZNF879, CCDC149, ENSG00000230789, ENSG00000232947, GRHL1, AC002094.2, EPOR, ENSG00000276576, RAD50, TSPAN8, LRP1, RNY3P15, SLC4A1, ZNF337, HMGB1P7, FAU, ENSG00000236244, ZNF711, ENSG00000231208, AC026368.1, RPAP3, ENSG00000234680, ENSG00000231345, RSPO3,
PAX8-AS1, ZNF143-AS1, AC104564.2, SLC6A15, MIR4734, RPL23AP5, CLGN, KLHL20, PDE5A, TRIB2, ING4, HDHD5, PRDM16-DT, PRKACA, DSTYK, ASPA, AC015909.4, ENSG00000261029, LINC02372, KSR2, OSBPL7, TAGAP, AC013731.1, ENSG00000267604, MIR548AP,
HMGN1P17, MIR600HG, CCDC141, AC087222.1, TSPAN11, ZNF70, HLA-A, MIAT, ENSG00000279986, ENSG00000255535, ANKRD11, TRIL, ENSG00000270797, LINC01300, WDFY3-AS2, BRINP2, EML2-AS1, FAM174B, GABRA2, SPATA12, OR7A5, BAZ2B-AS1, PRDM11, SNORA16A, UFD1,
RPS16, ENSG00000231529, SDHAP4, TRAM1L1, MIPOL1, LOC105374409, RNU6-212P, OGG1, AGAP2-AS1, MIR5787, KIF3A, CSRP1-AS1, EPS15, TRBV15, ABHD10, SFT2D3, LYST, SFTPD, ENSG00000267287, RABEP1, ENSG00000230157, GTF2H3, INTS6L-AS1, RPL21P26, UROD,
ENSG00000260726, ENSG00000279690, ENSG00000234193, AC026471.1, AC106732.1, CPA3, AC006157.1, ENSG00000250762, FIBCD1, MAOA, ENSG00000279707, DNAJB1, IQUB, RNU6-1216P, AC079305.1, ZNF554, LINC02593, AC025442.1, TRGV4, RPLP2P4, EP300, TUBB8, BRD4, SMAD3-AS1, PACSIN2,
SNORD52, GMIP, EIF5A, AL078587.1, SLC67A1, AP000944.1, ENSG00000228248, PABPN1, LINC02241, AC092143.2, CWC22, BMX, ZNF639, AC012417.1, SLC1A5, LOC105370921, HSPD1, ENSG00000268230, PIN1-DT, AC069209.1, AATF, SLC35E4, AC069148.1, IL17RE, PXMP4,
ENSG00000280166, ST7-AS1, KLHL21, COX4I2, TRAC, PEX7, ENSG00000226239, AC012645.4, GALNT5, AL031985.3, MTND6P4, MINDY3, RNA5S12, LINC00989, C5orf34, AL357558.1, ENSG00000237782, ENSG00000255776, GBX2-AS1, ZNF227, KCNQ2, ENSG00000230832, BLTP3B, MIR1243, H4C11,
HMGB3P4, KIF19, TSR3, ENSG00000251301, IBA57-DT, MIR301B, HNF4A, CPLX2, RN7SL716P, DNAJC27, NEUROD2, ABHD5, NECAB3, ERGIC2, DENND1C, ENSG00000256196, STXBP6, MORC2-AS1, RNU1-76P, ABHD16A, CDX2, TAB2, DHCR24, TENM4-AS1, MIR6777,
TINAG, PCOLCE2, ENSG00000231468, AC006449.2, DDX20, CXCL12, HNRNPUL2-BSCL2, ENSG00000237499, IL17D, ENSG00000259337, ENSG00000225259, AL353811.1, ALPK1, PLEKHM2, RN7SKP15, EPHB3, ENSG00000272502, CRTC3, PDCL3P6, LMBRD1, EMC7, KMO, ZNF713, ENSG00000249293, NQO2,
TRAJ7, RFX7, LINC02914, PIRAT1, SNORD70, Metazoa_SRP, LINC02800, EFR3A, RPS2P1, GHRHR, ENSG00000226756, ZNF470, IGHV7-27, AC115102.1, YPEL5, TRDMT1, GPR155, ZNF222, AC108136.1, ENSG00000268336, THAP7-AS1, ENSG00000230647, ENSG00000260923, PELI3, MPND,
ENSG00000226465, B3GNT3, LDOC1, LXN, AP001972.2, KIAA1191, GATAD2B, WWC3, ZBED8, SPINK9, AC091588.2, TUBB4B, ENSG00000237923, AC002368.1, ADK, PFKL, PDCL, MIR4294, ENSG00000260549, GTF2I-AS1, ZFPM1-AS1, ZSCAN30, LINC01508, MIR6783, ISG20,
PDE9A, LINC02907, NET1, NR2E1, DRGX, AC135178.2, SELENOV, MYO9B, CBL, B9D2, NCR1, TUBG1, AC021594.2, RNU6-1095P, ZNF667-AS1, CASC9, PDK3, AC092422.1, HOXB5, LOC105376429, LINC01567, PTPRH, ICMT-DT, RNU6-97P, NDNF,
ENSG00000259021, LINC02579, ENSG00000229921, NQO1-DT, TWSG1-DT, MIR6514, N4BP1, F7, LLPH-DT, FAM91A1, ENSG00000276685, CLIC6, ENSG00000279174, AL355076.2, OXTR, AL353622.2, SOX9-AS1, ENSG00000256378, LINC03140, ENSG00000272562, AC108449.3, IRAK3, PNRC1, ENSG00000271105, ABCA1,
COLEC11, ANKRD33BP1, CREB3L2-AS1, FPR1, LOC124904048, PLEKHG1, ENSG00000228265, SLC6A13, SNTG1, AC027702.1, ENSG00000224806, MBD4, ENSG00000275339, AC108002.1, RUVBL1, ENSG00000226644, RRAS, SPATA18, LINC03227, SUMO3, ITGAX, KCNIP4-IT1, DGCR8, SNRPN, GGT1,
ENSG00000251161, ENSG00000262708, AC125603.3, AC108472.1, AC005696.2, PNMA8C, CBY3, ENSG00000234811, AL033381.1, AKAP2, KCNAB2, PDE1C, ROCK2, AL160408.5, CABYR, EPSTI1, WDR41, MIR367, SNORD38D, ENSG00000251537, GACAT2, AC117498.1, HSD17B12, RPL7AP4, LINC00616,
SLC31A1, HAS3, MED25, ENSG00000251250, PTPMT1, TOP6BL, ENSG00000259753, EFHD1, RNU6-1, ABCB9, RNU6-259P, AIM2, AC097372.1, C3orf18, ZNF683, ZNF75D, SPI1, ENSG00000265342, AASDH, CALHM5, AC008750.5, UBP1, ZNF267, KIRREL1, PKD1L1,
SMIM7, LINC00575, LINC01794, RPL35AP17, LOC124902108, ENSG00000279523, SUSD4, AC092325.1, AC135048.2, LCE3E, SMARCC1, ATP6V1C1, TMEM191A, AC008572.1, ENSG00000238224, CRYZL2P, MKNK1, LOXHD1, PRR15L, DQX1, STAG3L5P, AC010883.1, AC005696.1, EVI2A, MGAM2,
HMGN2P26, ENSG00000216324, CPA5, ENSG00000226942, MIR4674, WDFY2, LINC01411, RXRB, ENSG00000236269, CHAF1B, RNU4-72P, MTND1P14, AL035658.1, GRWD1, AC131254.2, RASSF9, TRBV29OR9-2, MARCHF10-DT, FBLN1, ENSG00000214264, RAD23A, ENSG00000273062, MYOT, RRM1, ARMH1,
AP003064.1, VNN3P, AC007249.1, AARS1, SMYD3, RBMXL1, AC008622.2, MIR7111, SLC51A, RNU6-754P, IFIT2, N4BP3, LOC124904642, Z82244.2, KCTD21-AS1, AMER1, SLC25A21, PCSK4, AL356753.1, ENSG00000254893, TPM2, SCARNA18B, AC003988.1, SGK2, CHROMR,
PIN1, RN7SL382P, ZC3H11A, AC121338.1, ENSG00000279446, SVOPL, MACROH2A1, AL158071.4, ENSG00000249189, RPA3, ENSG00000257820, MIR559, SIGLEC10, ENSG00000229612, AC004691.1, ANO2, CCDC169-SOHLH2, SHROOM1, ENPEP, TRMU, USP22, ENSG00000280316, MAP2K4, AC011815.1, AL359081.1,
WEE2-AS1, DYSF, SLC16A5, AMACR, ENSG00000247311, ANKRA2, LTBP3, ENSG00000237264, ADAMTSL2, TIGD6, AC097451.1, EML5, THAP1, TTC34, AP000892.1, CDC42EP4, ENSG00000235303, MRPL58, MUC5AC, ENSG00000217643, PSMG3, RASGRP3, CASP3, RARS2, KLHL27,
SCRN2, MED17, PNPLA1, AC093843.1, SUN1, NAALADL2, PNISR, HIPK1-AS1, PLEKHA8P1, ENSG00000259275, TRIM46, AC091053.1, AC087276.3, PPP1R3F, ZNF276, CYTH4, COQ3, AC021231.1, LIMK1, MRPL47, SLC39A3, AC090138.1, ELFN1-AS1, RN7SL698P, ENSG00000255318,
ARFGEF1-DT, SLC25A30, VMA12, LOC105372424, FBXL20, AC127496.3, RPL41, DNAJC13, ENSG00000228438, NUBP1, AHDC1, ENSG00000233483, AL139035.1, CERS4, LOC102723324, THOC2, AC006441.3, DTHD1, IFT46, AC114488.3, SPICE1, ART4, LY75-CD302, BNC1, AL049748.1,
AC058791.1, ANXA2R-AS1, DEPP1, HMX2, LRWD1, SPG21, NR6A1, NKX2-5, ENSG00000260411, RPL7AP82, ENSG00000256464, MIR6745, RN7SKP91, CARMIL2, KAT2A, LINC00310, MAP4K1, PPP1R15A, GALNT1, ENSG00000250568, SPACA9, SNORD66, EMP1, RNY1, TUBB8P5,
SBF1, SPINK13, PAFAH1B2, AC022613.2, LINGO1-AS2, ZFAT-AS1, CDKN2B-AS1, MBL1P, TMED3, RDUR, RPL23AP18, ATP6V0E2, C1R, ABCD4, GINS3, TRIT1, ENSG00000230313, ENSG00000251298, SIAH2, ENSG00000232057, LY6G5B, AC124861.1, AC073530.1, ENSG00000233928, COLGALT1,
RPL8, AGBL1-AS1, ENSG00000270982, LOC101927896, NAV2-AS3, LCE3D, LOC124900344, ENSG00000272692, MIR1238, MIR4703, ENSG00000255105, ENSG00000243766, JAKMIP1-DT, RN7SL815P, NOL4L-DT, MIR1225, CDC34, TCEAL1, PDF, PENK, AC012360.2, MTCO1P3, NEUROG1, CD70, ENSG00000233975,
ENSG00000258759, NOP2, CD22, TUBGCP4, ENSG00000266950, USP41P, NKG7, THRB, ENOX1, IFNAR2-IL10RB, RPS27AP5, LINC00620, FAM8A1, ENSG00000272410, TMEM50B, LINC00993, LOC124900228, ENSG00000247199, ENSG00000251151, IRF3, ENSG00000279744, HNMT, ENSG00000277981, DHRS3, AL356019.2,
POLR2J2, ENSG00000258038, ENSG00000277502, AC106028.4, SLC12A9-AS1, PPP1CA, OAZ3, SETMAR, LOC124900270, ENSG00000239659, UST, HAPLN1, ITPR3, KIF2C, GLIS2, ENSG00000267352, CFAP57, DCTN6-DT, PMS2P3, NF2, LINC01194, CCR5, SCARF1, LOC101929470, AC087289.5,
GUCA1A, TNFSF8, RNU6-781P, MAP4K4, MSL3, FLRT3, ENSG00000255145, SERPINB7, DECR2, MIR183, FN1, RN7SKP235, RNA5SP283, EFCAB5, ACTG1, FBXO33, ENSG00000228015, PIK3CA, SNORD116-9, ENSG00000274760, C12orf42, ENSG00000241057, NDUFA6, PRR7, TMEM183AP5,
ENSG00000237158, TIAM1, RNU6-1178P, FAM78A, RNU6-386P, FNDC11, MRC2, MIR638, PDXP, KRT80, CPT1A, SLC25A3, AL049840.3, ENSG00000235333, AC245140.2, ENSG00000248458, LOC124900476, ANGPTL2, PLCD4, VPS28, MATR3, DCUN1D5, H1-0, ELF2, ENSG00000279283,
EBNA1BP2, AC105398.1, MIR6888, TFAP2E-AS1, NACA4P, UNC5B, ZSCAN18, GUCY1B2, VEGFD, FBXO3, TMEM220, SLC25A15, ENSG00000227540, POLR2J, DANT2, RNU2-63P, RPL31P25, APIP, KBTBD2, ENSG00000226133, AC241644.2, ZNF765, MTHFD2L, PCBP2, NXNL2,
NPIPB2, H3-3A, AC087257.1, ENSG00000230530, ATP8B1, AL355994.3, GNAO1, ATXN7L3, ENSG00000270620, ENSG00000234789, RBM6, LINC01387, CRAT37, DSTN, TADA2A, ENSG00000279827, ENSG00000279265, SINHCAF, PRKAA2, AC112721.2, ZNF550, NPNT, SCAI, TUFM, TTLL1-AS1,
MIR3914-1, ENSG00000249372, VGLL2, AC011468.5, SUZ12, FUOM, TMEM109-DT, RAD51-AS1, DLL3, FBXO30, TRMT9B, FAM167A, ENSG00000256810, ALG11, MMP19, AC004918.4, PGRMC2, DDTP1, LRRC8E, PFKFB2, IL11RA, ZBTB20, SELENOOLP, CD247, TIGD4,
MCTP2, LOC100419512, SPATA13, MIR1276, CEP112, LINC01791, CAPN11, ENSG00000264575, VDAC1, HSPA13, CAPN1-AS1, EMG1-1, MIR548T, OPN4, ENSG00000253993, GPC1-AS1, HEY2-AS1, TIMM23, TBC1D9B, SCIN, MIR3142HG, CAPN10-DT, AC037459.2, ARPC2, AL117335.1,
AL139246.5, VAV3-AS1, TPM4, CHMP2B, RPL23AP7, ENSG00000258474, RNU6-7, PPIE, CRCP, UBOX5-AS1, GZMB, NLRP12, DDI2, ENSG00000253182, ENSG00000274064, AC073864.1, LINC02052, AC246680.1, DCDC1, AC006116.9, ENSG00000130201, POLG-DT, MLC1, ENSG00000266101, CENPBD1P,
ATP9A, AP001970.1, ENSG00000244358, ENSG00000251184, ENSG00000230521, MANSC1, AC244034.2, RHOBTB2-AS1, ANKFN1, PCHILR, GATC, MIR6854, RNU6-411P, FRG1, AC008443.3, RN7SL174P, MIR1587, SMAD7, LINC02458, ENSG00000262920, NTNG1, GABRA1, LINC00612, MALT1-AS1, ZNF8,
ADAMTS10, SLC27A4, RNU6-197P, RPS6KB2, TMC1, ENSG00000259054, KLK13, ENSG00000232354, ENSG00000272869, RPL26, RN7SKP276, DNAJC8, NOS1AP, SCARNA22, GARIN1B, SUPT20H, CTSK, CTNNBIP1, COL21A1, AC008280.3, LOC124900527, ENSG00000275827, SSC4D, CYB5R4, H2AC10P,
GBP3, MAP3K20, CEP19, FIGNL1, ENSG00000219682, CCDC50, ENSG00000279306, NPSR1-AS1, AL139383.1, GPR107, KCNIP3, LOC124909446, AC134508.1, TMEM143, SHD, ZNF566, SRGAP1, BICD1, ENSG00000260352, LMNB1, C3orf52, ALOX12P2, KCTD6, RAB40B, GPHRB,
TXNDC17, ENSG00000169084, HMOX1, NEDD1, ABCB10, PPP1R12A, ENSG00000253330, MIR6780B, MAP7D1, MAPKAPK5-AS1, FTSJ3, RPL18P10, SNORD15B, AP003419.3, ENSG00000283234, MISO1, ENSG00000260342, SLC7A11-AS1, ENSG00000231369, BRAP, ENSG00000252409, SEC24B-AS1, HELT, SRSF12, PYCR1,
GATAD2A, AL807740.1, ZCCHC8, SIRT1, NOL4L-AS1, AL592211.1, NDEL1, RPP38-DT, ENSG00000230438, RPL23AP55, GTPBP2, SHE, RPRD2, AL390066.1, ZNF410, UFD1-AS1, ENSG00000250195, ENSG00000260173, AL358472.4, ENSG00000177855, HOXA-AS3, ECHDC2, AL356218.1, PDLIM3, GPRASP3,
TMEM177, ZNF43, LOC101927253, ENSG00000266120, SNORD114-12, ATP8B4, MIR6740, MMP9, ZNF341-AS1, MICU3, ENSG00000279140, RIC8B, ARNT2, ARMCX6, ENSG00000232460, ANKRD11-DT, SPTSSA, ZNF84-DT, KRABD4, PCGF5, ATP6V0E1, NKAPL, ODC1, MIR210, ENSG00000257097
